Organism: Nakaseomyces glabratus CBS 138
Source: Gene Ontology annotations
Aspect: biological process
Evidence codes: IEA electronic annotation

Genes annotated directly (2):
- CAGL0H07535g: acts upstream of or within, IEA
- CAGL0I09064g: acts upstream of or within, IEA

GO term: positive regulation of exit from mitosis
Any process that activates or increases the rate of progression from anaphase/telophase (high mitotic CDK activity) to G1 (low mitotic CDK activity).
Identifier: GO:0031536
Synonyms: up regulation of exit from mitosis; up-regulation of exit from mitosis; upregulation of exit from mitosis
Parent terms: is a regulation of exit from mitosis; is a positive regulation of mitotic cell cycle phase transition
Regulates: positively regulates exit from mitosis
